Organism: Bos taurus
Source: Gene Ontology annotations
Aspect: biological process
Evidence codes: IBA biological aspect of ancestor; IEA electronic annotation; ISS sequence or structural similarity

Genes annotated directly (3):
- MYRF (myelin regulatory factor): involved in, IEA; IBA
- MYRFL (myelin regulatory factor like): involved in, IEA; IBA
- SPRTN (SprT-like N-terminal domain): involved in, ISS; IEA

Genes annotated directly: involved in, IEA (6):
- CASP1 (caspase 1)
- DHH (desert hedgehog signaling molecule)
- F12 (coagulation factor XII)
- IHH (Indian hedgehog signaling molecule)
- PISD (phosphatidylserine decarboxylase)
- SHH (sonic hedgehog signaling molecule)

Genes annotated directly: involved in, ISS (6):
- AFG3L2 (AFG3 like matrix AAA peptidase subunit 2)
- CASP4 (caspase 4, apoptosis-related cysteine peptidase)
- CASP6 (caspase 6)
- CTSV (cathepsin V)
- OMA1 (OMA1 zinc metallopeptidase)
- PCSK2 (proprotein convertase subtilisin/kexin type 2)

GO term: protein autoprocessing
Processing which a protein carries out itself. This involves actions such as the autolytic removal of residues to generate the mature form of the protein.
Identifier: GO:0016540
Parent terms: is a protein processing
